Organism: Sus scrofa
Source: Gene Ontology annotations
Aspect: cellular component
Evidence codes: IBA biological aspect of ancestor; IEA electronic annotation

Genes annotated directly (3):
- ITPR1 (inositol 1,4,5-trisphosphate receptor type 1): part of, IEA
- PPP3CA (protein phosphatase 3 catalytic subunit alpha): part of, IBA; IEA
- PPP3CB (protein phosphatase 3 catalytic subunit beta): part of, IBA; IEA

GO term: calcineurin complex
A heterodimeric calcium ion and calmodulin dependent protein phosphatase composed of catalytic and regulatory subunits; the regulatory subunit is very similar in sequence to calmodulin.
Identifier: GO:0005955
Synonyms: protein phosphatase type 2B complex
Parent terms: is a protein serine/threonine phosphatase complex; is a intracellular protein-containing complex
